Organism: Homo sapiens
Source: Harmonizome dataset HuGE Navigator Gene-Phenotype Associations
Set type: phenotype
Association: gene-phenotype associations by automated GWAS curation
Measurement: genetic association by text-mining

Genes (118):
ABCB1 ABCG2 AGTR2 ANGPT2 APAF1 AR ARMS2 BAX BCL2 BCL2L11 BCL2L2 BCL6 BIRC5 CASP1 CASP10 CASP3 CASP7 CASP8 CASP9 CETP CFH CNR1 COL18A1 CSF1 CSF2
CSF3 CXCL8 CXCR1 CXCR2 CYP3A5 DDIT4 EDN1 EFNB2 EGF EGFR EPAS1 EPHB1 FAS FASLG FGF1 FGF2 FGF4 FGFR3 FGFR4 FLT1 FLT3 FLT4 GNB3 GSTM1 GSTT1
GZMB HIF1A HIF1AN HLA-A HLA-B HLA-DQA1 HLA-DQB1 HLA-DRB1 HMOX1 HP HTRA1 IFNG IFNGR1 IFNGR2 IGF1 IGF2 IL10 IL1A IL1B IL1R1 IL1RN IL6 JAK2 JAK3 KDR
LDLR LEP LEPR LIPC LTA MICA MIR126 MMP16 MMP2 MMP9 MPO MTA1 NOS2 NOS3 NRP1 NRP2 ORM1 PDCD1 PDGFD PIK3CA PLAU PLCG1 PTGS2 PTK2 PTPRB
PWAR1 ROBO1 SERPINA1 SERPINE1 SLC22A1 SOD2 TEK TGFB1 THBS1 TLR3 TNF TNFRSF1B TP53 TXNDC5 ULK3 VEGFA VEGFC WT1

Set: Neovascularization, Pathologic
